# adenosine deaminase activity

Organism: Arabidopsis thaliana
Source: Gene Ontology annotations
Aspect: molecular function
Evidence codes: IBA biological aspect of ancestor; IEA electronic annotation

Catalysis of the reaction: adenosine + H2O = inosine + NH4+.

Genes annotated directly (2):
- AT1G01760 (denosine deaminases acting on tRNA): enables, IEA
- AT4G04880 (adenosine/AMP deaminase family protein): enables, IBA

Further genes annotated to more specific terms (3):
- EMB2820 (Cytidine/deoxycytidylate deaminase family protein)
- emb2191 (Cytidine/deoxycytidylate deaminase family protein)
- TADA (tRNA arginine adenosine deaminase)

Identifier: GO:0004000
Synonyms: adenosine deaminase reaction
Parent terms: is a hydrolase activity, acting on carbon-nitrogen (but not peptide) bonds, in cyclic amidines; is a deaminase activity
Child terms with annotated genes: tRNA-specific adenosine deaminase activity (4)
